Organism: Saccharomyces cerevisiae S288C
Source: Saccharomyces Genome Database phenotype annotations

Genes whose perturbation gives this phenotype (7):
- BEM1 (phosphatidylinositol-3-phosphate-binding protein BEM1): null, classical genetics, alcohol-induced cell elongation is absent PMID:10637301
- FIG1 (Fig1p): null, classical genetics, alcohol-induced cell elongation is absent PMID:10637301
- HMI1 (ATP-dependent 3'-5' DNA helicase): null, classical genetics, alcohol-induced cell elongation is decreased PMID:10637301
- MRP21 (mitochondrial 37S ribosomal protein bS21m MRP21): null, classical genetics, alcohol-induced cell elongation is decreased PMID:10637301
- MSM1 (methionine--tRNA ligase MSM1): null, classical genetics, alcohol-induced cell elongation is decreased PMID:10637301
- STE12 (homeodomain family transcription factor STE12): unspecified, classical genetics, alcohol-induced cell elongation is absent PMID:10637301
- BEM4 (Bem4p): null, classical genetics, alcohol-induced cell elongation is absent PMID:10637301

Phenotype: cell shape: abnormal (butan-1-ol)
Parent terms: is a cell shape: abnormal
